# Complement component 2 deficiency

Organism: Homo sapiens
Source: Enrichr library Rare Diseases AutoRIF Gene Lists
Set type: genes associated with a disease
Resource: https://amp.pharm.mssm.edu/geneshot/

Genes (75):
ACE ACR AIRE AMBP ARMS2 C1QA C1QB C1QBP C1QC C1R C1S C2 C3 C4A C4B C4B_2 C5 C6 C7 C9 CA2 CD14 CD4 CD40 CD44
CD46 CD55 CD59 CFB CFHR1 CFHR3 CFI CIC CR1 CR2 CXCR4 EGF FAS FCGR2A FHL1 FOXP3 GLO1 HLA-A HLA-B HLA-C HLA-DQB1 HLA-DRA HLA-DRB1 IKBKG INA
IRAK4 KNG1 KY MASP1 MASP2 MBL2 MPO MYD88 PGM3 PIP RAG1 RAG2 RIDA RO60 RP1 RP2 SCT SERPING1 SSB SST THY1 TNF TNXA TNXB VWF
